Organism: Homo sapiens
Source: Harmonizome dataset CCLE Cell Line Gene Expression Profiles
Set type: cell line
Association: gene-cell line associations by differential expression of gene across cell lines
Measurement: gene expression by microarray

High expression (294):
PDX1, MAGI1-IT1, FHIP2A, LINC00466, SEC24D, AFAP1, FBXL5, C1QC, NPTN, PLPPR4, LACC1, COL5A3, CDH13, H1-8, CCER1, OR52A1, CCL27, NEK7, LRRFIP1, NOTCH3, LOC100130452, LOC100506790, TNXB, IGHV2-5, CFAP46,
ART1, SOCS5, LOC727944, SNORD8, PKD2, ZC3H13, CYLC1, LOC100133461, SMR3A, GARIN4, GOT1L1, RSU1, CMKLR2, TAGLN, KSR1, ARSJ, SCN9A, REXO6P, VGLL3, LOC284798, LRRC2, SLMAP, WDR38, SERPINB2, KCNS2,
OR4D1, RTN4, OR2F2, SLC16A8, MAP1A, PROX2, XGY2, POSTN, POU3F4, LOC100129476, C9orf50, SCUBE3, LRRC32, PPP1R14A, ZNF469, IRAG1, ACTA2, HIF1A, LYVE1, CTRB2, NFATC2, THBS2, SCT, ACAN, FSHR,
CHCT1, MYL6, C11orf87, KRTAP10-11, MYOCD, FAM162B, PATE1, ADH1B, NTN4, B3GAT1-DT, DSTN, PTX3, DIRAS1, KCNA10, FLJ40288, AKAP4, DLC1, COL1A1, PEAR1, TRAV20, TMEM225, POM121L2, RELN, FGD4, NID2,
ARHGEF17, RP2, GLP1R, MYORG, ECM2, PEAK1, MSRB3, ITIH3, DIAPH3, EBF2, SGMS2, CORIN, TRPC6, SGCA, CLEC3B, LINC00597, CNN1, ADGRF5, C11orf96, AK5, ARFGAP3, F2R, STX12, C1orf87, LINC01599,
COL4A1, MCHR2, GLYAT, SPAG8, PGBD3, ACP4, PLS3, KIF5B, OPCML, WWTR1-AS1, GPR37L1, ZCWPW2, GCNT7, PLAC9, PRB3, LINC02877, HSPB7, RGS7BP, SPATA31F2P, CYP2A6, RNF180, DOK5, LILRA4, MYF6, OXTR,
SOFU1, KPNA2, FOXS1, ENPP7, TMX3, OLFM2, COL3A1, NEXN, ZPBP, APRG1, KLF2, CRIM1, ASPN, MYADML2, MIR100HG, TEX47, PDLIM2, SLC35B3, SORBS2, STXBP3, LOC1720, CALD1, PRRT1, COL5A1, HTR7P1,
LINC00314, SLC36A1, PARD3B, ARHGAP20, LMOD1, ADAMTS15, CHRNA2, LCN1, NCKAP1, KCNMB1, TRPC4, TMEM200A, MEDAG, SYT15, ADAM12, AVEN, MEX3B, UGDH, PCGF5, CXCL12, ELN, LINC02907, COL6A6, PDLIM3, EVI5,
HSPB6, DNAJB14, DCN, YWHAH, ERCC6, GBE1, CD5L, CYBRD1, DDAH1, WFDC9, FABP3, MRGPRF, RGS4, SERINC1, MYL9, CARMN, SEMA5B, GREM1, LINC00619, INTU, ACTG2, CCDC81, CRYAB, SCGB3A1, CALHM5,
LOC145783, ITGBL1, FBN1, C14orf180, ADGRL4, LINC00161, NGF, TAC4, THSD7B, PDLIM5, ATP10D, LUZP2, OR2M4, C7orf33, FAM43A, CCNYL1, CCDC190, ONECUT3, PODN, GARIN1B, SLC24A3, CCPG1, IGF2-AS, FERMT2, SAMD3,
FST, BANF2, ANGPTL1, INKA2, CCDC89, EMCN, NRXN3, NPHS2, KRT12, MEOX2, C1orf198, COL1A2, TEX13A, HSPB2, MICAL2, OR1G1, OR1F1, LOC100507165, CDX4, CCR5, ARMCX3, LIMS2, SPEG, LILRB3, C1QTNF7,
MICU3, DHRS7C, SERPINA9, TLR8-AS1, KIF20B, ATAD3C, TAS2R3, CIMIP6, DNAJB4, CORO1C, DDR2, SH3RF1, RIPPLY1, NPHP3, ABI3BP, SYNC, GDF5, TSPAN16, KCNE4

Low expression (590):
SNRNP70, CXXC4, NOXA1, BAZ2A, COA5, RALGDS, NELFCD, FASTKD4, KLF16, ALKBH4, ZNHIT2, NACC1, MAPKAPK5, NDUFS3, SURF2, LOC100130987, MOGS, EFTUD2, RPS21, PSMD4, NAT10, MED9, NDUFV1, RNF114, ZNF219,
MRPL38, EIF2AK1, SMARCD2, PIK3CB, SWSAP1, DAP3, SETD1A, LOC100506125, SLC25A39, MRPS34, RRP1, UBTF, ASPSCR1, DDX56, KHDC3L, PET100, HTT, NMT1, COASY, POLR2H, MIR4453HG, CSF2RA, ZBTB48, MLST8, TARS2,
TSEN54, PRKAB1, AKAP8L, AMIGO3, SLC13A1, PTPA, OGFR, OXLD1, CDK5RAP3, CDK5RAP1, NSUN5P1, ABT1, PPP1R35, HNRNPCL1, GET4, EHMT2, PRPF3, TOP3B, CELF3, PCIF1, CLK2, REXO4, DHRS11, SNRPD2, IDH3B,
PPIH, FMC1, PRPF6, LOC100505711, IYD, PBX2, H3C3, LAS1L, BCO2, RFX5, TTC29, MRPL10, PPP1R16A, COX6B1, PPFIA3, CYP2A7, METTL17, C6orf136, DHX35, PDCD2L, FOXRED1, ZNF76, ZNF646, WDR83, MAP3K9,
CRCT1, ZNF212, SFSWAP, TMEM160, ADIPOR2, SURF6, MED22, E4F1, PARL, PSMA6, NOP2, USP21, RAE1, POLR2J, GTF3C5, ZNF317, COG2, MCM3AP-AS1, FBXL19, RPL8, B9D2, CARHSP1, GPS1, GTF2H4, RECQL4,
MRPS33, NFKBIL1, C11ORF48, GLRA3, MRPL22, NDUFB7, WNT7B, TLCD3B, SREBF2, LOC400654, MRPS2, PSMD3, NVL, L2HGDH, ALDH3B2, COX8A, LSM7, AGBL5, MCCC2, EWSR1, CYP11B2, APLN, PAIP2, ARMC6, AIFM1,
ZNF787, DDX23, NELFB, DPF2, STX10, PATL1, SNRNP200, PRPF19, HSP90AB1, ANKRD45, ST7-OT4, OGFOD2, RHCE, RASAL3, CCT3, LOC644656, ZNF385B, APBB3, TAGAP, KICS2, TRAF2, ZNF335, NOLC1, LYPLA2, FAM162A,
MRPS18B, RPL37A, FBXL6, DUS1L, PARD6A, SART1, APH1A, FLAD1, BUD23, QTRT1, UTP18, ERCC3, SPATA2, NDUFA2, SF3B2, NIPSNAP1, RHBDD2, TRABD, NAA40, ARRB2, PQBP1, AUP1, LTAP1, FUS, TRAP1,
EIF4A3, PWP2, SNRPC, ZNF324, RALY, ZNF526, SYMPK, GPR83, TRRAP, EXOSC5, TMTC4, SMG5, SRP68, WDR74, TMC7, PRRC2A, INTS14, MRPL34, MRPS30, RPL13A, MZT2A, MTNAP1, ARMC7, PPP1CA, TXLNG,
MRPL12, PLAGL2, TOMM6, TUBGCP4, MCAT, TMEM258, TSPYL6, PGS1, COA1, TUSC2, CRYGA, DHRS13, SERPINB3, CHD8, PATZ1, MARS2, NDUFS6, SMYD5, COQ9, LDB1, LOC100507391, SLC3A1, LOC100507316, PMPCA, HDAC3,
CAD, C1orf159, ERGIC3, C20orf204, PRLHR, BCL2L15, MAP3K14, DUS4L, NOC4L, H4C5, CLEC16A, PIGC, MMS19, RITA1, ZNF473, ECSIT, PNKD, POLR1H, SCRN2, DKFZP586I1420, BYSL, DGCR5, CNPY3, TMEM205, U2AF1,
SAMD4B, ZGPAT, LOC100505782, CPSF4, SPEN-AS1, NTHL1, PPP5C, MRGPRX3, EIF3H, OCEL1, FAM201A, NDUFV3, MAPK14, POLD2, PIAS4, E2F4, COX6C, ACOXL, PRPF31, PGAP2, PFDN6, ATXN2L, STIP1, SECISBP2, TMCO6,
RNF220, COX4I1, PIP5K1A, LEMD2, SARS2, TTC32, TIGD1, INTS9, TRMT2A, RPA3, SCN4B, LIFR-AS1, TMEM86B, CHTOP, ATXN7L3B, SNRPA, HDGF, NARS2, MRPL48, RBM42, MTG2, MRPL49, PDRG1, SHARPIN, KATNIP,
RPS6KB2, CIDEA, NACA4P, NONO, EIF3B, MKS1, PHOSPHO2, PYCR2, NSUN2, MRPS22, PMS2P1, TWNK, PSMB3, LOC728175, RPS14, AKT2, ATP23, ACOT13, COX7C, RBM10, IGSF8, NPM3, WRAP73, PRMT1, SIRT7,
IP6K2, NSDHL, SAP25, CLEC4M, MYLK-AS1, HDAC1, LOC100506469, PIDD1, ACP6, NT5C3A, TEDDM1, BCS1L, MRPS5, SETDB1, TFAM, OR11A1, ZNF428, EIPR1, MLLT6, SLC12A9, MSI2, STRBP, TMEM161B, ATP5F1B, IL17RE,
ACIN1, PAGR1, LMTK2, RNF44, EIF2B5, CLNS1A, PCDHGB7, ANGEL1, HM13, TIMM17B, SSC4D, ZBTB9, CBLN1, UPF1, NOP53, NR1H3, RPS3, TRUB2, POC5, CELA1, PIK3R2, ZMAT2, UQCC4, EDC3, PCCB,
TOMM34, ZC3H12D, POLDIP3, C16orf86, LYG1, TBC1D14, MRPS17, XPO7, AK7, NAIF1, GTF3C2, BEGAIN, ATP5PO, GPN1, CLCA3P, TOP1MT, DCLRE1A, NELFA, LHB, PIM3, C8orf33, NR2C2AP, TRIM41, CHST6, DMAP1,
DOHH, CATSPER2, MECR, SNX10, PRPF38A, NXF1, MRPL2, HSF1, PRPF8, TBL3, STOML2, LOC100507599, TCAIM, LOC653739, ZNF689, MRRF, TRMT1, ZNF207, PI4KB, GSX2, PARS2, SNRPB, OSBP, RASD2, ZNF503-AS2,
RRP12, AVP, KAT5, FOXK2, TRMU, HDHD3, PAXBP1, GGT7, NUP85, SEM1, RLN1, C2orf15, KCNAB2, RBMX2, L3MBTL2, MAP3K11, AKAP8, ILF2, BAAT, BMP8B, PSMA5, HMX1, TLR2, NT5M, BRME1,
ASIC4, RBBP4, ARRDC1, PUF60, PRR7, TMED4, NGDN, ATAT1, NDUFB9, PTOV1, PLEKHJ1, TDRKH, SCAND1, ZNF282, MRPL32, BMS1, CD300C, ECE2, LOC100272217, NPFFR1, ALG3, ACP1, TRMT112, NFE2L3, CCDC39,
EXOSC4, POLM, PPP1R37, CSTF1, RPUSD1, NDUFAB1, WDR5, CHTF18, GPR108, ACTR3B, LSM4, C16orf54, ZFYVE19, VPS72, TMEM39B, ATP5MC1, UMOD, C19orf48P, RUVBL2, DUSP12, ISOC2, CCT7, POLR2C, MEN1, GANAB,
HSF4, PFDN2, CREB3L4, NAXE, DEDD2, DHX16, CAPN6, ITPKA, PHF10, RAD9A, ENSA, MRPL28, BPHL, TSLIG3C, BCCIP, NRL, SHLD1, CPA6, UCKL1, SLC25A5, RPUSD2, HMG20B, PSPC1, TRIM27, ZNF202,
TMEM177, SUPT4H1, CCDC97, ECH1, PYCR3, DDX31, OGDH, SRSF4, SPMIP3, SSRP1, GOT2, SF3B6, SYNGR2, GLYR1, PLA2G4F, GRAMD4, TRIM28, ATG4D, NDUFA9, SNORD104, CTC1, MACROH2A1, ZNF227, MRPL47, ASCC2,
MRPL11, ZNF391, LOC441601, KHDC4, ZNHIT3, CYTH2, SH3GLB2, NOC2L, CYC1, GATD3, ZNF204P, CSTF2, IGLV2-14, MRPL36, KIAA1614

Set: HS751T
disease: lymphoma; Hodgkins disease (Cell Line Ontology, CLO_0004097)
